Organism: Xenopus tropicalis
Source: Gene Ontology annotations
Aspect: molecular function
Evidence codes: IBA biological aspect of ancestor; IEA electronic annotation

Genes annotated directly (2):
- ctbp2l (C-terminal binding protein 2 like): enables, IBA
- ctbp1 (C-terminal binding protein 1): enables, IBA

Genes annotated directly: enables, IEA (4):
- lhx1 (LIM homeobox 1)
- lhx3 (LIM homeobox 3)
- lhx4 (LIM homeobox 4)
- lhx5 (LIM homeobox 5)

Further genes annotated to more specific terms (5):
- LOC116406756
- per1 (period circadian regulator 1)
- per3 (period circadian regulator 3)
- vgll4 (vestigial like family member 4)
- per2 (period circadian regulator 2)

GO term: transcription coregulator binding
Binding to a transcription coregulator, a protein involved in regulation of transcription via protein-protein interactions with transcription factors and other transcription regulatory proteins. Cofactors do not bind DNA directly, but rather mediate protein-protein interactions between regulatory transcription factors and the basal transcription machinery.
Identifier: GO:0001221
Parent terms: is a transcription factor binding
Child terms with annotated genes: transcription corepressor binding (3); transcription coactivator binding (2)
